mitotic centrosome separation
Homo sapiens, miEAA, miRPathDB GO Biological process mature

microRNAs (6):
hsa-miR-1226-5p, hsa-miR-92a-3p, hsa-miR-6734-5p, hsa-miR-34a-5p, hsa-miR-6834-5p, hsa-miR-6074
